Organism: Homo sapiens
Source: CellMarker 2.0
Tissue: Blood
Condition: Leukemia

Marker genes (3):
- CD8A (CD8 subunit alpha): experiment (PMID 32907628)
- CD3E (CD3 epsilon subunit of T-cell receptor complex): experiment (PMID 32907628)
- CD3ε: experiment (PMID 32907628)

Cell type: T cell, Blood, Leukemia
Cell Ontology: CL:0000084
Papers: Natural display of nuclear-encoded RNA on the cell surface and its impact on cell interaction. Genome biology 2020 (PMID 32907628)
